Organism: Homo sapiens
Source: ChEA3 tissue library, retina
Content: genes co-expressed with the factor in samples of this tissue

Co-expressed genes (300):
ZNF418, GPRASP3, GPM6B, LRRC49, PAK3, NLGN4X, ZNF606, ZNF780B, PCMTD2, ZNF136, PCYT1B, AC074141.3, DYRK1A, ZNF181, ZNF302, ZNF432, ZNF671, PAK5, ZNF880, TENM1, GPRASP2, PEG3, AC074141.1, VSTM2B, KCTD15,
ZNF536, MYT1, ZNF776, ZNF763, CECR2, CHD6, WNK3, ATXN7L3B, BTBD3, NAP1L3, CTD-3018O17.5, BRWD1, LETM1P2, ZDHHC8BP, DOP1A, ZNF253, RNF146, TRIB2, PJA1, NEXMIF, CELF4, ZIM2, SEPTIN6, ADARB1, FAM219B,
ZNF737, TRPV1, ABAT, ZNF772, PRPSAP2, INTS6L, ANKRD46, POLI, ZNF24, GPRASP1, MTURN, RGS16, TADA2A, RHBDL3, PRKACB, DIPK1C, ZNF254, MAGEE2, HTATSF1, PPM1E, ZNF841, KCTD7, ZNF540, AGO4, HMGN1,
PPP1R16B, TTBK2, ZNF337, CIRBP, VASH1, ZNF134, PNMA8A, OLFM3, CCDC191, ZNF491, ZNF844, ZNF709, BSPH1, KIAA0232, ITSN1, EPM2AIP1, ANP32A, EPB41L5, ZIK1, ZNF700, ZNF420, ZNF211, SLITRK2, ESRRG, KIFAP3,
MSI2, ZNF594, SUGP2, AMY2B, ZFP3, CNTNAP4, LGI4, TMCC1, MGARP, RUFY3, RABEP1, SPIN3, ZNF135, OFD1, FAM168A, HEATR5B, EZH1, HSDL1, GRB10, GLRA2, TCEAL7, KIF3A, KIZ, TUB, ATP9A,
NSG2, FAM161A, AFF2, ZNF615, SAXO6, MAGOH2P, EPB41, RAB39B, EML1, ZNF417, ASTN1, TMX4, NT5C2, SPON1, GPBP1, PAIP2, ATRX, KDM3B, ZMAT1, ADCY1, TIAM1, NHS, MPO, MGAT3, TXNDC16,
CRKL, PDZD4, B3GALNT1, SNN, TTYH1, TRAK1, RHOT1, USP16, SLC12A6, MAP2, CADM2, BMAL1, YTHDC1, GRIA1, INPP5F, SYT11, VN1R107P, MTMR3, ZNF528, HNRNPDLP4, CDH20, GDAP1, NAB1, RP5-1028K7.3, VEZF1,
PFKM, ZFP14, RGS8, DLG3, TCP11X2, ICA1L, CNTN4, SSX2IP, ANKRD12, COPG2, PIP4K2B, RD3L, PHLPP1, CASTOR3P, PRSS35, TAFA5, GABRB3, DLG2, ULK2, CLASP2, TARS3, ZNF25, PMEPA1, VN1R1, TMEM220,
ZNF350, GABRA3, TMOD2, RNF144A, LAMTOR3, GRIA3, FBXO3, NXF2B, ATCAY, PPFIA2, VSX2, TMEM35A, PLCH1, NGRN, ZNF502, YPEL2, C2CD5, SLC35F1, MAP6, RPS27P25, ZNF821, LRRC37B, RALGPS1, ZDHHC17, ZNF627,
ZNF649, KAT2B, QRICH2, ZNF624, COA5, URI1, ELF2, TTC3P1, DDX17, ZBTB34, CACNA2D2, VPS36, PIAS1, CADM1, WDR47, ZNF781, MARK1, LONRF2, PCDH19, MOSMO, AKAP7, CHD9, CEP15, ZNF582, ANK2,
DLG4, PKIA, CTNNA2, MORC3, DCLK1, KBTBD2, CACNA1F, BRWD3, PTPRT, SYP, MAGI3, ZNF586, BTRC, CLCN4, H2AZ2, SEZ6L, ATL1, TCEAL5, SLC9A6, TTC3, ZNF543, RP5-981L23.2, LINC02693, PDE4B, ZNF609,
RBM11, ZNF521, ZNF30, TOP2B, PHYHIPL, KDM5B, CCDC181, GKAP1, RP4-669P10.19, TERF2IP, KIF21A, KCNAB3, PEX1, SLAIN1, COX20, PDIK1L, FBXO21, SATB1, MAGEE1, IGSF11, RP11-849F2.7, CELF6, C3orf70, TRIM36, AFTPH

Transcription factor: ZNF577 (zinc finger protein 577)
